ventricular septum morphogenesis
Bos taurus, Gene Ontology annotations

The developmental process in which a ventricular septum is generated and organized. A ventricular septum is an anatomical structure that separates the lower chambers (ventricles) of the heart from one another.

Identifier: GO:0060412
Synonyms: interventricular septum morphogenesis
Parent terms: is a cardiac septum morphogenesis; part of ventricular septum development
Child terms with annotated genes: membranous septum morphogenesis (3)
Aspect: biological process
Evidence codes: IEA electronic annotation

Genes annotated directly: involved in, IEA (12):
ADAMTS19, HES1, NOTCH1, BMPR2, HEYL, SMAD7, CITED2, SLIT3, ROBO2, ZFPM2, PROX1, NOG

Further genes annotated to more specific terms (2):
- BMP4 (bone morphogenetic protein 4)
- ID2 (inhibitor of DNA binding 2)
